Transcription factor: ZNF582 (zinc finger protein 582)
Species: Homo sapiens
Database: DoRothEA, low-confidence levels D and E
Confidence scale: A (highest, curated) to E (lowest, predicted from motifs or co-expression)

Confidence E, positive mode of regulation (458):
AASS ABCC11 ABCG1 ABHD10 ABLIM2 ACSL1 ACSL6 ACSS2 ADAM20 ADGRA1 ADGRG1 AHCTF1 AKT2 AMPH ANAPC16 ANKRD11 ANKRD13D ANKRD6 APBB3 APOBR APOL6 APPL2 APRG1 ARFGAP2 ARHGAP20
ARHGEF10L ARHGEF3 ARHGEF6 ARID3B ARL14 ARL14EP ARMC5 ARMC8 ARMCX2 ASB18 ASB3 ASCC1 ATF7 ATF7IP ATL2 ATM ATP10B ATP2B3 ATP5MF ATP5MF-PTCD1 BBS9 BCAR3 BDKRB1 BEND4 BMAL1
BRD1 BRD9 C14orf180 C19orf48P C1orf50 C22orf39 C2orf42 C6orf89 CACHD1 CACNA1A CAMKK2 CAPZA2 CASP4 CATSPER4 CATSPERT CCDC112 CCKAR CCN1 CCT7 CDH11 CDHR2 CENPC CFAP91 CHRNA7 CLASP1
CLCN4 CLEC4A CMA1 CNTRL COBL COL6A5 COP1 CPXM2 CSN1S1 CT47A1 CT47A12 CT47A2 CT47A3 CT47A6 CT47A7 CT47A9 CT47B1 CTTNBP2NL CUBN CWC22 CX3CL1 CYP20A1 CZIB DDR1 DEDD
DEFB119 DHFR DLL1 DNAH5 DNAH7 DNHD1 DOK1 DPYS DTD1 DVL3 DXO DYRK3 ECT2 EFHC1 ELK1 ELL3 ENDOG EPHB2 ERBB2 ESRP1 ESS2 ETFA ETFBKMT EXOC3L4 EYA2
FAM120B FAM135A FAN1 FCRL1 FHAD1 FIP1L1 FLNB FLRT3 FN3K FNDC9 FOSL2 FOXO3 FRA10AC1 FRMD4A GABRA1 GABRA4 GALT GAPVD1 GGPS1 GLB1L3 GMFG GNRHR GPR75 GRAMD1A GRAMD2B
GRIPAP1 GRK5 GSTCD GTF2F1 GTF2IRD2 GTF2IRD2B HDAC1 HDLBP HELQ HHLA1 HMCES HMGCS2 HNRNPM HOXA4 HS3ST5 IFIT3 IL17D IL2 IL4I1 IMMP2L IMMT IQCC ITGAD JAK2 JAML
KANK4 KAT14 KCTD1 KIAA0513 KIF1A KIR2DS3 KIR2DS4 KLC2 KLHL21 KRTAP10-7 L1CAM L3MBTL4 LAMTOR2 LCA5L LDB3 LENG1 LIPT1 LMO2 LOXL3 LRRC2 LRRCC1 LYPD6 MAP3K10 MAP3K9 MAPKAP1
MARCHF1 MARK3 MASP1 MBNL1 MCPH1 MCTP1 MED17 MID1 MIGA2 MISO1 MMAA MROH1 MRPL50 MSANTD4 MSH3 MSL1 MTMR11 MTNAP1 MTO1 MTRF1 MTX2 MVB12A MYL12A MYLK MYO3B
MYSM1 NADSYN1 NASP NBEA NCOA5 NDRG2 NDUFS5 NF1 NFYC NLGN4X NLRC5 NOS1 NOX1 NRAP NT5C1B-RDH14 NUDCD1 NUP155 NUP62 NYNRIN OAZ3 OBI1 ODAD3 OPRK1 OR1K1 OR4D11
OR4F16 OR4F21 OR52E2 OR52N5 OR5T3 OTOL1 PALD1 PALM2AKAP2 PALMD PAQR4 PCDHGA1 PCNX4 PDCD1LG2 PDCD6IP PDE4B PDE4DIP PDZRN4 PGAP6 PHF8 PI16 PIP5K1B PIWIL2 PLAAT4 PLOD3 PLPPR2
PLS3 PLXNA1 PMP22 PODN POLE3 POLR2C POLR2E POPDC2 POU5F2 PP2D1 PPME1 PPP1R12A PPP3CC PRADC1 PRDM11 PRDM6 PRKAG3 PRMT9 PTPN1 PTPRE PWWP2A RAD51AP2 RAI14 RBM39 RBM4B
RBSN RCAN2 RCHY1 RFX3 RGL1 RGS6 RGS7BP RIC8B RMDN2 RNF186 ROPN1B RPL30 RPP30 RRP12 RSPO2 RUBCNL RUFY2 S1PR5 SAYSD1 SCN5A SELENOP SEMA3E SEPTIN3 SEPTIN9 SERF2
SERPINA3 SERPINF2 SERTAD4 SETMAR SF3A1 SGK2 SGMS2 SH2D4B SH3BGR SHANK1 SIPA1L1 SLC16A10 SLC1A6 SLC35A5 SLC37A1 SLC43A3 SLC44A3 SLC4A8 SLC7A8 SLC8A1 SLC9B2 SLCO1A2 SMPX SMURF1 SNAPC5
SPAG11B SPECC1 SPG11 SPOP SPPL2B SRMS SRSF11 STK24 STPG1 SVBP SYT12 SYT15 TADA3 TAFA1 TAGLN TAMM41 TAS2R10 TCEAL5 TET1 THAP1 THRAP3 TIGD7 TMCO2 TMEM107 TMEM11
TMEM18 TMEM59 TMX1 TNN TNS1 TOE1 TPBGL TPO TPPP3 TRHR TRIM46 TSPAN1 TSPAN18 TSPAN8 TSSK1B TSTD2 TTC5 TUBB2A TUBD1 TUBG2 TYW3 UBQLN4 USP45 USP53 VAV3
VCAN VHLL VSX1 WASHC2C WHR1 WNT4 XXYLT1 YAE1 ZBTB33 ZC3H10 ZC3HC1 ZCCHC2 ZFP28 ZFP37 ZFP82 ZFPM2 ZFYVE28 ZIC4 ZIK1 ZMIZ1 ZNF112 ZNF134 ZNF140 ZNF180 ZNF181
ZNF202 ZNF215 ZNF266 ZNF285 ZNF32 ZNF329 ZNF354A ZNF382 ZNF470 ZNF502 ZNF507 ZNF527 ZNF547 ZNF549 ZNF559 ZNF568 ZNF569 ZNF576 ZNF581 ZNF583 ZNF585B ZNF594 ZNF613 ZNF614 ZNF667
ZNF691 ZNF729 ZNF761 ZNF775 ZNF781 ZNF835 ZNF879 ZZZ3
